Organism: Bos taurus
Source: Gene Ontology annotations
Aspect: biological process
Evidence codes: IEA electronic annotation; ISS sequence or structural similarity

Genes annotated directly (4):
- DCSTAMP (dendrocyte expressed seven transmembrane protein): involved in, IEA
- PDE2A (phosphodiesterase 2A): involved in, ISS
- FER (FER tyrosine kinase): involved in, IEA
- CSF1R (colony stimulating factor 1 receptor): involved in, IEA

GO term: cellular response to macrophage colony-stimulating factor stimulus
Any process that results in a change in state or activity of a cell (in terms of movement, secretion, enzyme production, gene expression, etc.) as a result of a macrophage colony-stimulating factor stimulus.
Identifier: GO:0036006
Synonyms: cellular response to M-CSF stimulus; cellular response to macrophage colony-stimulating factor
Parent terms: is a response to macrophage colony-stimulating factor; is a cellular response to cytokine stimulus
Child terms with annotated genes: macrophage colony-stimulating factor signaling pathway (1)
